Organism: Xenopus laevis
Source: Alliance of Genome Resources disease annotations
Evidence codes: IEA electronic annotation

Associated genes (1):
- phox2a.S (paired like homeobox 2A S homeolog): implicated via orthology, IEA based on PHOX2A (Hsa)

Disease: congenital fibrosis of the extraocular muscles 2
A congenital fibrosis of the extraocular muscles that is characterized by bilateral ptosis and restrictive ophthalmoplegia with the globes fixed in extreme abduction (exotropia) and that has material basis in homozygous mutation in the ARIX gene on chromosome 11q13.
Identifier: DOID:0081016
Synonyms: CFEOM2; congenital fibrosis of extraocular muscles 2; FEOM2 LOCUS
Parent terms: is a autosomal recessive disease; is a ptosis; is a congenital fibrosis of the extraocular muscles; is a Hereditary Eye Diseases
